Organism: Homo sapiens
Source: Harmonizome dataset GO Molecular Function Annotations
Set type: molecular function
Association: gene-molecular function associations from curated gene annotations
Measurement: association by literature curation

Genes (7):
CD160, CTSH, KIR3DL1, KIR3DS1, KLRF1, LILRB1, MR1

Gene set: mhc class i receptor activity
Combining with an MHC class I protein complex to initiate a change in cellular activity. Class I here refers to classical class I molecules. (Gene Ontology, GO_0032393)
Link: http://amigo.geneontology.org/amigo/term/GO:0032393
